Organism: Homo sapiens
Source: Enrichr library Rare Diseases AutoRIF Gene Lists
Set type: genes associated with a disease
Resource: https://amp.pharm.mssm.edu/geneshot/

Genes (178):
ABCC3, AFAP1L2, AFP, AGA, AGK, AHR, AIDA, ALK, AMH, ANG, ANKRD46, APC, APCS, APEX1, ASL, ATM, AVP, AXL, B2M, BAD, BAX, BCR, BNC1, BORA, BRAF,
BRCA1, BRCA2, C6orf62, CAD, CASP3, CBL, CCNB1, CCS, CD4, CD47, CD5, CDC73, CDK1, CEACAM5, CGA, CHIA, CIC, CKAP4, COIL, COLQ, CPO, CRP, DBP, DCC, DICER1,
DROSHA, EFS, EGF, EPCAM, ERBB2, ETV6, FAP, FAS, FASLG, FBLN2, FGFR1OP2, FH, FOXE1, GAK, GALE, GAN, GAS6, GFRA1, GNAS, GPX1, GSTM1, GSTP1, GSTT1, HDAC11, HDGF,
HEY2, HLA-B, HNRNPA1, HNRNPA2B1, HNRNPH1, HP, HRAS, IGF1R, INHA, ITCH, KIT, KITLG, KRAS, KTN1, KY, LAT, LGALS3, MALL, MARS1, MEN1, MKI67, MSC, MSX1, MTOR, MUTYH,
MYC, MYCN, NCOA4, NDOR1, NDP, NKX2-1, NODAL, NPS, NRAS, NTRK1, NTRK3, OGG1, OLAH, OSCAR, PARP1, PAX8, PCNA, PIP, POLE, POLK, POMC, POR, PPARG, PPFIBP2, PPME1,
PPP1R9A, PPP2R3A, PREP, PRL, PRNP, PROM1, PTBP1, PTEN, PTH, PTPN11, PTS, RAD51AP1, RASSF1, RB1, REN, RET, RPGR, RSPO3, SCEL, SCT, SDHB, SERPINA1, SHBG, SLC26A4, SMS,
SOCS7, SOD2, SP2, SQSTM1, SRL, STAT3, STK11, STRAP, STRN, STS, TG, TGFB1, THRA, THRB, TP53, TPM3, TPO, TPR, TRH, TRIM27, TSHR, TTF1, TTF2, TTR, UCP3,
VCL, XRCC1, XRCC5

Set: Thyroid cancer childhood
